polyadenylation-dependent ncRNA catabolic process
Caenorhabditis elegans, Gene Ontology annotations

The chemical reactions and pathways resulting in the breakdown of a noncoding RNA (ncRNA) molecule, initiated by the enzymatic addition of a sequence of adenylyl residues (polyadenylation) at the 3' end the target ncRNA.

Identifier: GO:0043634
Parent terms: is a polyadenylation-dependent RNA catabolic process
Aspect: biological process
Evidence codes: IBA biological aspect of ancestor

Genes annotated directly (1):
- gld-4 (Poly(A) RNA polymerase gld-4): involved in, IBA
